Inositol phosphate metabolism
Homo sapiens, Harmonizome dataset Reactome Pathways 2014

The chemical reactions and pathways involving inositol phosphate, 1,2,3,4,5,6-cyclohexanehexol, with one or more phosphate groups attached. (Gene Ontology, GO_0043647)

Link: http://www.reactome.org/PathwayBrowser/#/R-HSA-1483249
Set type: pathway

Genes (44):
CALM1, IMPA1, IMPA2, INPP1, INPP4A, INPP4B, INPP5A, INPP5B, INPP5D, INPP5J, INPPL1, IP6K1, IP6K2, IP6K3, IPMK, IPPK, ISYNA1, ITPK1, ITPKA, ITPKB, ITPKC, MINPP1, NUDT10, NUDT11, NUDT3,
NUDT4, OCRL, PLCB1, PLCB2, PLCB3, PLCB4, PLCD1, PLCD3, PLCE1, PLCG1, PLCG2, PLCH1, PLCH2, PLCZ1, PLD4, PPIP5K1, PPIP5K2, PTEN, SYNJ1
